Organism: Danio rerio
Source: ZFIN single-gene phenotypes, by affected structure or process
Aspect: biological process

Genes whose perturbation gives this phenotype (1):
- gnptab (N-acetylglucosamine-1-phosphate transferase subunits alpha and beta): (increased occurrence) WT + MO2-gnptab ZDB-PUB-091023-51; (increased occurrence) WT + MO1-gnptab ZDB-PUB-091023-51

Phenotype: peptidyl-serine phosphorylation
The phosphorylation of peptidyl-serine to form peptidyl-O-phospho-L-serine.
Identifier: GO:0018105
Parent terms: is a protein phosphorylation
